Organism: Rattus norvegicus
Source: miEAA, GO Annotations indirect mature

microRNAs (1):
- rno-miR-124-3p

microRNA set: auditory receptor cell morphogenesis (GO:0002093)
